CCR6 chemokine receptor binding
Homo sapiens, Harmonizome dataset GO Molecular Function Annotations 2023

Link: http://amigo.geneontology.org/amigo/term/GO:0031731
Set type: molecular function
Association: gene-molecular function associations from curated gene annotations
Measurement: association by literature curation

Genes (10):
- CCL20 (C-C motif chemokine ligand 20)
- DEFB1 (defensin beta 1)
- DEFB103A (defensin beta 103A)
- DEFB109B (defensin beta 109B)
- DEFB110 (defensin beta 110)
- DEFB114 (defensin beta 114)
- DEFB130A (defensin beta 130A)
- DEFB133 (defensin beta 133 (pseudogene))
- DEFB4A (defensin beta 4A)
- LOC100133267
